Organism: Homo sapiens
Source: Harmonizome

inositol hexakisphosphate 1-kinase activity: IP6K1, IP6K2, IP6K3, PPIP5K1, PPIP5K2
  Catalysis of the reaction: ATP + 1D-myo-inositol hexakisphosphate = ADP + 1-diphospho-1D-myo-inositol (2,3,4,5,6)pentakisphosphate. (Gene Ontology, GO_0052723)
dihydrotestosterone 17-beta-dehydrogenase activity: AKR1C3
  Catalysis of the reaction: 5alpha-dihydrotestosterone + NAD+ = 5alpha-androstane-3,17-dione + NADH. (Gene Ontology, GO_0035410)
galactose binding: CLEC4F, COLEC12, ENG, GALK1, LGALS9
  Interacting selectively and non-covalently with the aldohexose galactose (galacto-hexose), a common constituent of many oligo- and polysaccharides. (Gene Ontology, GO_0005534)
poly(c) rna binding: PABPC4
  Interacting selectively and non-covalently with a sequence of cytosine residues in an RNA molecule. (Gene Ontology, GO_0017130)
electron-transferring-flavoprotein dehydrogenase activity: AIFM2, ETFDH
  Catalysis of the reaction: reduced ETF + ubiquinone = ETF + ubiquinol. (Gene Ontology, GO_0004174)
cytidylate kinase activity: AK7, AK8, CMPK1, CMPK2
  Catalysis of the reaction: ATP + (d)CMP = ADP + (d)CDP. (Gene Ontology, GO_0004127)
oligopeptide transporter activity: CDH17, SLC15A1, SLC15A2
  Enables the directed movement of oligopeptides into, out of or within a cell, or between cells. Oligopeptides are molecules that contain a small number (2 to 20) of amino-acid residues connected by peptide linkages. (Gene Ontology, GO_0015198)
3-oxoacid coa-transferase activity: OXCT1, OXCT2
  Catalysis of the reaction: succinyl-CoA + a 3-oxo acid = succinate + a 3-oxo-acyl-CoA. (Gene Ontology, GO_0008260)
n6-methyladenosine-containing rna binding: YTHDF1, YTHDF2, YTHDF3
  Interacting selectively and non-covalently with an RNA molecule modified by N6-methyladenosine (m6A), a modification present at internal sites of mRNAs and some non-coding RNAs. (Gene Ontology, GO_1990247)
copper chaperone activity: ATOX1, ATP7A, COX17, PARK7
  Assists in the delivery of copper ions to target proteins or compartments. (Gene Ontology, GO_0016531)
integrin binding involved in cell-matrix adhesion: MADCAM1
  Any integrin binding that occurs as part of the process of cell-matrix adhesion. (Gene Ontology, GO_0098640)
histone pre-mrna dcp binding: LSM10, SLBP, SNRPB, SNRPD3
  Interacting selectively and non-covalently with the downstream cleavage product (DCP) generated by histone pre-mRNA 3'-end processing. (Gene Ontology, GO_0071208)
phosphatidylcholine transporter activity: PCTP, PITPNA
  Enables the directed movement of phosphatidylcholine into, out of or within a cell, or between cells. Phosphatidylcholine refers to a class of glycerophospholipids in which the phosphatidyl group is esterified to the hydroxyl group of choline. (Gene Ontology, GO_0008525)
icosatetraenoic acid binding: ALOX5AP, FABP3, PPARG, S100A8, S100A9, STX3
  Interacting selectively and non-covalently with icosatetraenoic acid, any straight-chain fatty acid with twenty carbon atoms and four double bonds per molecule. (Gene Ontology, GO_0050543)
trna-specific adenosine deaminase activity: ADAT1, ADAT2
  Catalysis of the reaction: adenosine + H2O = inosine + NH3, in a tRNA molecule. (Gene Ontology, GO_0008251)
efflux transmembrane transporter activity: ABCB5, ABCB6, SLC17A3, SLC26A6
  Catalysis of the transfer of a specific substance or related group of substances from the inside of the cell to the outside of the cell across a membrane. (Gene Ontology, GO_0015562)
ran guanyl-nucleotide exchange factor activity: ALS2, RANBP10, RANGRF, RCBTB2, RCC1, SERGEF
  Stimulates the exchange of guanyl nucleotides associated with a GTPase of the Ran family. Under normal cellular physiological conditions, the concentration of GTP is higher than that of GDP, favoring the replacement of GDP by GTP in association with the GTPase. (Gene Ontology, GO_0005087)
dna topoisomerase binding: SETMAR, TOPORS
  Interacting selectively and non-covalently with a DNA topoisomerase. (Gene Ontology, GO_0044547)
double-strand/single-strand dna junction binding: MSH2, MSH3
  Interacting selectively and non-covalently with a region of DNA that contains double-stranded DNA flanked by a region of single-stranded DNA. (Gene Ontology, GO_0000406)
arginine transmembrane transporter activity: SLC66A1, SLC7A1, SLC7A2, SLC7A3
  Catalysis of the stereospecific transfer of arginine, 2-amino-5-guanidinopentanoic acid, across a biological membrane. (Gene Ontology, GO_0015181)
udp-activated nucleotide receptor activity: P2RY14, P2RY6
  Combining with a nucleotide and transmitting the signal to a heterotrimeric G-protein complex to initiate a change in cell activity, activated by UDP. (Gene Ontology, GO_0045029)
serotonin-activated cation-selective channel activity: HTR3A, HTR3B
  Catalysis of the transmembrane transfer of a cation by a channel that opens when a specific extracellular ligand has been bound by the channel complex or one of its constituent parts, and that is activated by serotonin. (Gene Ontology, GO_0005232)
inositol hexakisphosphate 6-kinase activity: IP6K3
  Catalysis of the reaction: ATP + 1D-myo-inositol hexakisphosphate = ADP + 6-diphospho-1D-myo-inositol (1,2,3,4,5)pentakisphosphate. (Gene Ontology, GO_0000831)
3 iron, 4 sulfur cluster binding: ACO2, SDHB
  Interacting selectively and non-covalently with a 3 iron, 4 sulfur (3Fe-4S) cluster; this cluster consists of three iron atoms, with the inorganic sulfur atoms found between the irons and acting as bridging ligands. It is essentially a 4Fe-4S cluster with one iron missing. (Gene Ontology, GO_0051538)
u6 snrna 3'-end binding: LSM8
  Interacting selectively and non-covalently with the 3' end of the U6 small nuclear RNA (U6 snRNA). (Gene Ontology, GO_0030629)
metalloaminopeptidase activity: ENPEP, METAP1, METAP1D, METAP2, XPNPEP1
  Catalysis of the hydrolysis of N-terminal amino acid residues from a polypeptide chain by a mechanism in which water acts as a nucleophile, one or two metal ions hold the water molecule in place, and charged amino acid side chains are ligands for the metal ions. (Gene Ontology, GO_0070006)
bisphosphoglycerate phosphatase activity: BPGM, MINPP1, PGAM1, PGAM2, PGAM4
  Catalysis of the reaction: 2,3-diphosphoglycerate + H2O = phosphoglycerate + phosphate. (Gene Ontology, GO_0034416)
aryl hydrocarbon receptor binding: ARNT, ARNT2, BMAL1
  Interacting selectively and non-covalently with an aryl hydrocarbon receptor. (Gene Ontology, GO_0017162)
rna transmembrane transporter activity: SIDT1, SIDT2
  Catalysis of the transfer of RNA, ribonucleic acid, from one side of a membrane to the other. (Gene Ontology, GO_0051033)
metalloenzyme activator activity: SFRP2
  Increases the activity of a metalloenzyme. A metalloenzyme is any enzyme that contains metal. (Gene Ontology, GO_0010577)

Collection: GO Molecular Function Annotations 2015
